# PMC5120258-srep37393-s5.xlsx-Transcriptional regulation-UP

Organism: Homo sapiens
Source: Enrichr library Rummagene signatures
Set type: gene sets mined from supplementary tables of open-access papers
Resource: https://rummagene.com/

Labelled up (135):
INSM2 NKX2-1 LBX2 TFAP2C LHX1 HOXB6 TBX4 HOXA13 BARX1 FOXD3 ONECUT1 NR2E1 NEUROD2 VAX1 PRDM13 HOXC5 ONECUT2 NEUROG2 MNX1 PRDM6 EN1 NKX6-1 LHX6 GBX2 RAX
NR5A2 SIM2 EBF2 CBX2 GATA5 TBX15 TFAP2A OTX1 GSC ZNF536 ARID3C SALL1 HOXB3 HES2 HOXC10 PROX1 FOXF1 FEZF2 FIGLA EN2 VSX1 TBX2 EBF1 TP73 HAND2
GATA3 FEZF1 HOXC8 HOXC11 FOXI3 NR2F1 ZFHX4 TBX18 TBX1 ATOH1 CBX8 PRDM16 KLF14 TBR1 SCRT1 ZFP64 VAX2 TOX2 OVOL1 INSM1 DMRT3 OLIG3 SOX17 ESR1 EBF4
FOXB1 FOXH1 PRDM12 ARID3A EBF3 FAM120B LMX1B BARHL1 RORB CHD5 SOX14 HOXC9 LHX2 ATF3 SOX6 PDX1 MSX1 CDKN2A TCF21 CASZ1 LHX4 ASCL1 EGR2 FOXL2 FOXD2
BHLHE22 GATA6 VPS25 DMRT1 ZNF511 MLXIPL OTP TBX20 POU2F2 ARX HOXB5 HOXC6 GBX1 CDX2 HOXB4 HMX2 ERG IRF4 HOXB9 HES5 SCRT2 PITX1 SP6 CBX4 POU4F1
HAND1 PCGF1 FOXP2 NR5A1 TAL1 POU3F2 FLI1 DMRT2 LHX5 SOX9

Study: PMC5120258
